Organism: Homo sapiens
Source: Enrichr library DSigDB
Set type: genes related to a drug: targets, kinase assay hits, perturbation signatures and literature links
Resource: http://tanlab.ucdenver.edu/DSigDB/DSigDBv1.0/

Genes (12):
- TMPRSS2 (transmembrane serine protease 2)
- AR (androgen receptor)
- PPARD (peroxisome proliferator activated receptor delta)
- FOLH1 (folate hydrolase 1)
- HSPB1 (heat shock protein family B (small) member 1)
- KAT2A (lysine acetyltransferase 2A)
- VDR (vitamin D receptor)
- ATAD5 (ATPase family AAA domain containing 5)
- PPARG (peroxisome proliferator activated receptor gamma)
- KLK3 (kallikrein related peptidase 3)
- PMEPA1 (prostate transmembrane protein, androgen induced 1)
- NKX3-1 (NK3 homeobox 1)

Gene list: Fentin acetate CTD 00000632
